Organism: Homo sapiens
Source: DSigDB
Evidence: approved drug, PubChem bioassay activity

Targets (7):
- CHRM2 (cholinergic receptor muscarinic 2): IC50 0.034 uM
- SIGMAR1 (sigma receptor chaperone 1): IC50 0.108 uM
- CHRM4 (cholinergic receptor muscarinic 4): IC50 0.00548 uM
- CHRM5 (cholinergic receptor muscarinic 5): IC50 0.012 uM
- CYP2D6 (cytochrome P450 family 2 subfamily D member 6 (gene/pseudogene)): IC50 2.4498 uM
- CHRM1 (cholinergic receptor muscarinic 1): IC50 0.00561 uM
- CHRM3 (cholinergic receptor muscarinic 3): IC50 0.015 uM

Compound: trihexyphenidyl
